Organism: Mus musculus
Source: MSigDB 2026.2.Mm, Mammalian Phenotype Ontology

Members (14):
Ltbp4, Lox, Csf2, Mgp, Fbn1, Efemp2, Slc2a10, Fbln5, Eln, Tgfbr2, Tgfbr1, Atp7a, Des, Idua

Set: MP_ABNORMAL_AORTA_ELASTIC_FIBER_MORPHOLOGY
any structural anomaly of the slender connective tissue fiber in aortic tissue characterized by great elasticity
Exact source: MP:0003211
